GO term: phlorizin hydrolase activity
Species: Gallus gallus
Database: Gene Ontology annotations
Description: Catalysis of the reaction: phlorizin + H2O = beta-D-glucose + phloretin.
Identifier: GO:0140749
Parent terms: is a hydrolase activity, hydrolyzing O-glycosyl compounds
Aspect: molecular function
Evidence codes: IEA electronic annotation

Genes annotated directly (1):
- LCT (lactase): enables, IEA
